Organism: Homo sapiens
Source: miEAA, miRTarBase mature

microRNAs (133):
- hsa-miR-4642
- hsa-miR-5696
- hsa-let-7e-5p
- hsa-miR-4775
- hsa-miR-4635
- hsa-miR-103a-2-5p
- hsa-miR-6864-5p
- hsa-miR-193b-3p
- hsa-miR-3179
- hsa-miR-4796-5p
- hsa-miR-20a-5p
- hsa-miR-539-5p
- hsa-miR-6126
- hsa-miR-892c-3p
- hsa-miR-520d-3p
- hsa-miR-5681b
- hsa-let-7d-5p
- hsa-miR-137-3p
- hsa-miR-548ax
- hsa-miR-17-5p
- hsa-miR-380-3p
- hsa-miR-106a-5p
- hsa-miR-3609
- hsa-miR-4774-5p
- hsa-miR-4678
- hsa-miR-3616-5p
- hsa-miR-6734-3p
- hsa-let-7f-5p
- hsa-miR-1250-3p
- hsa-miR-2053
- hsa-miR-93-5p
- hsa-miR-7847-3p
- hsa-miR-6865-5p
- hsa-miR-298
- hsa-miR-605-5p
- hsa-miR-520f-3p
- hsa-miR-202-3p
- hsa-miR-142-5p
- hsa-miR-4490
- hsa-miR-302a-3p
- hsa-miR-494-3p
- hsa-miR-6756-3p
- hsa-miR-6800-5p
- hsa-miR-4422
- hsa-miR-1264
- hsa-miR-7515
- hsa-let-7g-5p
- hsa-miR-6815-5p
- hsa-miR-520b-3p
- hsa-miR-3682-3p
- hsa-miR-4519
- hsa-miR-4261
- hsa-miR-6835-3p
- hsa-miR-548ao-5p
- hsa-miR-548an
- hsa-miR-3185
- hsa-miR-1910-3p
- hsa-miR-3689d
- hsa-miR-4500
- hsa-miR-205-3p
- hsa-miR-520e-3p
- hsa-let-7c-5p
- hsa-miR-379-3p
- hsa-miR-3714
- hsa-miR-7-5p
- hsa-let-7a-5p
- hsa-miR-519d-3p
- hsa-miR-569
- hsa-miR-30d-3p
- hsa-miR-3662
- hsa-miR-3667-3p
- hsa-miR-302b-3p
- hsa-miR-30a-3p
- hsa-miR-9-3p
- hsa-miR-411-3p
- hsa-miR-605-3p
- hsa-let-7i-5p
- hsa-miR-30e-3p
- hsa-miR-520a-3p
- hsa-miR-3622b-5p
- hsa-miR-548ah-5p
- hsa-miR-520c-3p
- hsa-miR-579-3p
- hsa-miR-6851-5p
- hsa-miR-302e
- hsa-miR-622
- hsa-miR-4691-5p
- hsa-miR-15b-3p
- hsa-miR-4496
- hsa-miR-9500
- hsa-miR-302d-3p
- hsa-miR-186-3p
- hsa-miR-499b-3p
- hsa-miR-4796-3p
- hsa-miR-4803
- hsa-miR-4432
- hsa-miR-222-3p
- hsa-miR-106b-5p
- hsa-miR-651-3p
- hsa-miR-548c-3p
- hsa-miR-153-5p
- hsa-miR-373-3p
- hsa-miR-660-3p
- hsa-miR-573
- hsa-miR-499a-3p
- hsa-miR-6509-5p
- hsa-miR-302c-3p
- hsa-miR-3127-3p
- hsa-let-7b-5p
- hsa-miR-1272
- hsa-miR-5193
- hsa-miR-4458
- hsa-miR-4495
- hsa-miR-5590-3p
- hsa-miR-4274
- hsa-miR-526b-3p
- hsa-miR-6792-3p
- hsa-miR-183-5p
- hsa-miR-372-3p
- hsa-miR-20b-5p
- hsa-miR-98-5p
- hsa-miR-1294
- hsa-miR-92a-3p
- hsa-miR-590-3p
- hsa-miR-4670-3p
- hsa-miR-6749-3p
- hsa-miR-664b-3p
- hsa-miR-1287-3p
- hsa-miR-4316
- hsa-miR-6802-5p
- hsa-miR-6511a-5p
- hsa-miR-4712-3p
- hsa-miR-6868-3p

microRNA set: GLO1
